Aortic arch calcification
Homo sapiens, Human Phenotype Ontology gene annotations

Calcification, that is, pathological deposition of calcium salts in the arch of aorta.

Identifier: HP:0005303
Parent terms: is a Thoracic aorta calcification

Genes with this phenotype in their diseases (1):
- IFIH1 (interferon induced with helicase C domain 1): Singleton-Merten syndrome 1 (OMIM:182250)
